Organism: Homo sapiens
Source: ChEA3 tissue library, liver
Content: genes co-expressed with the factor in samples of this tissue

Co-expressed genes (300):
KDM3B, WDR11, RALGAPB, ZBTB34, PRR14L, HERC2, NSD1, CHD8, INO80, SCAF8, PIKFYVE, HIF1AN, ZBTB40, THOC5, SBNO1, CHD4, XPO4, ZFYVE26, RANBP2, SMCR8, VPS39, OGA, NR2C2, ZBED4, CNOT1,
ANKRD27, VN1R81P, HSPA4, DDX52, SART3, SMARCA5, EIF4G2, DDB1, FAR1, CLCN3, SENP1, ZKSCAN5, CCNJ, DCAF16, OSBPL8, DCP2, EIF3A, FUBP1, FNBP1L, SCML2, MED23, KDM5C, MGA, E2F3, ZNF518B,
ARFGEF2, DPY19L3, XPO1, SLC9A6, SOS1, DHX15, USP24, ZFP30, IREB2, ATXN1L, PCYT1A, NRAS, VANGL1, RELCH, RCOR1, EPG5, POLR2B, ADNP2, CNOT6, KIAA0232, BRD2, USP22, CPAP, DNM1L, ZNF614,
BRWD3, CLTC, ZNF730, VPS8, UBXN7, SPECC1, JARID2, TCF20, POLR3A, IGF2BP1, ATXN7L3, DYRK1A, TOPBP1, SLC39A10, FOXJ3, PDCD11, TMEM164, LEMD3, EIF4G3, ZNF607, KIDINS220, HTT, PDS5A, KCTD7, LARP1,
MYSM1, KHNYN, RCBTB1, ZNF551, KDM5B, TRIP12, ZIK1, TNIK, SOCS7, RAB3GAP1, GCN1, LRBA, NUP50, KLHL18, ZFP62, PABIR2, IGSF3, MATR3, UBN1, MARCHF6, CAND1, TPR, ZNF664, SIN3A, SMARCAD1,
STK26, TP53BP1, IWS1, DHX9, ZNF740, LIG3, ZNF146, CCDC93, PTBP3, THOC2, GAB1, HIPK1, ARFGEF1, HEATR1, DNAJC13, TUT4, TASOR2, RNF6, NT5C2, DMXL1, RBM12, ECPAS, AP2B1, MARS1, UBE4B,
LARS1, MTOR, BTRC, ZNF530, MEX3C, ZNF431, CEP350, KPNA3, ARHGAP21, AP4E1, NFYA, NRDC, G3BP2, FAM13B, AREL1, NUP153, GBF1, ZNF419, ZMYM3, CDK8, CEP85, PLEKHA8, HYCC1, USP48, SLC7A6,
NUP205, NCBP3, AHCTF1, POLR1A, ZZZ3, NEU3, XPR1, PIK3CB, APAF1, CANX, RGP1, TMED8, HMGXB3, TLK2, TCERG1, CDV3, MIER3, CRKL, NSMAF, BTAF1, IARS1, PHF6, ZNF625, ATP9A, IGF2R,
ZNF561, STIL, DNA2, SPTAN1, TTF2, HNRNPA1, CRACD, MFN1, CCDC14, CSDE1, AP3B1, ZZEF1, ABCC4, ACIN1, XPO5, OTUD3, KDM6A, MYO9A, ZSCAN25, NUDT4B, NUDT4P2, PAPOLA, ZRANB3, WAC, EPRS1,
SLC25A36, ANAPC1, DCAF7, PAK1, CMTM4, DDX6, IGF2BP3, CEP135, C18orf54, OCRL, SF3B3, CKAP5, GTF3C1, MAP3K9, AGO1, MAVS, NAA15, RC3H2, NCOA3, CDYL, ZNF711, MIB1, ZNF304, SKP2, RADX,
DYNC1H1, MED13L, SCYL2, DIDO1, USP9X, STAP1, MACIR, ALS2, ACLY, NFRKB, STRBP, ATP2A2, CTPS2, ARID2, SETD2, GPR107, TRRAP, ARID3B, ZNF445, AQR, CPSF6, DDX42, HOOK3, N4BP2, SPART,
MOB3B, KPNB1, NUP43, ZNF8-ERVK3-1, MMGT1, MSH6, PWWP2A, RCC2, AP1G1, GAPVD1, NEMP1, UBR5, ZNF229, UBR1, MTA2, ADD1, GTPBP2, ZNF609, RABGAP1, DIP2B, THRAP3, SACK1F, DLG5, ANKRD17, CAMSAP1

Transcription factor: ZSCAN29 (zinc finger and SCAN domain containing 29)
